Transcription factor: Chd2 (chromodomain helicase DNA binding protein 2)
Organism: Mus musculus
Source: TFLink, small- and large-scale evidence

Targets (3978):
Taf1d Wipf1 Rapgef6 Iftap Acat2 Dda1 Podnl1 Ranbp1 Pias3 Psmb3 Sirt4 Hycc2 Med1 Derl2 Gm10778 Zfp599 Ubxn11 Selenoi Vipas39 H2-M3 Rsrp1 Kdm3a Prpf31 Chchd1 Hspd1
Ezhip Ppfibp1 Cdc42se1 Celsr3 Itgal Cpz Birc2 Eme1 Zfp513 Bcl9 Trappc1 Coa4 Ppil1 Lats2 Bora Dipk1a Agfg1 Dnajc14 Nucb2 Ufsp1 Pex5 Ubald2 Rer1 Metrn Mars1
Wdr6 Epo Ttc1 Sympk Ndufb10 Tsen54 Rpl27a Mob1a Sh3bgrl Adpgk Ppp1r36dn Ticrr Ino80 H2bc14 Zfp386 Taco1 Epor Tfcp2 Klf10 Bmpr1a Sec24a Tbc1d10b Pde8a Selenoh Amot
Mtmr4 Fzd2 Elmo2 Smpd1 Timm22 Cdk5r2 Sptbn4 Etv5 Msi2 Dicer1 Tubb2b Slc15a4 Stk35 Lamtor2 Recql5 Mrpl39 Eif4a3 Elmod3 Nemp1 Lcmt2 Tfam Sf1 Copg2 Tbc1d14 Hnrnpu
Sh2b3 St3gal2 Rnf13 Iffo1 Mettl14 Birc6 Katnal2 Kars1 Mgat2 Borcs6 Aptx Shb Erh E2f3 Pfdn1 Ebp Akr1e1 Sdhd Zmynd19 Mapk7 Slc38a10 Nsmce1 Chek2 Whamm Zfp617
G3bp1 Fibp Slc39a1 Gmfb Gm27021 Acad9 Abcb4 Slc4a1ap Arl13b Ppip5k1 Mrps33 Ndufs8 Ndor1 Rps6ka2 Terf2ip Paip2b Aar2 Ccdc62 Cyth2 Atg2a Rab5b Apbb3 Glce Zdhhc5 Zfp36l1
Nfkb2 Bud23 Pde4c Pcyt1b Snupn Cep164 Brms1l Zfp345 Srsf11 Hgs Fggy Galk2 H2-T24 6820408C15Rik Inip Gm14412 Cish Ap1g1 Nol11 Entpd1 Alad Gatm Rusc1 Fam222a Gm14410
Bche Zfyve27 Dapk3 Vmn1r4 Mphosph8 Hey2 Cfp Hacl2 Gbp4 Ap5s1 Ergic2 Dpf1 Cyb5a Ggact Sirpa Ptprcap Proser3 Ccdc163 Lbr Syvn1 Med7 Pou2f1 Tial1 Zfand5 Pik3ca
Trappc2 Ankrd13c Pcgf6 Zbtb8os Zc3hc1 Phtf2 Calr3 Phkg2 Exosc10 Snx19 Ogfod3 Nkap Cdc23 Bend3 Mtss2 Lcmt1 Slc2a8 4930558K02Rik Sap30bp Ccdc59 4933406P04Rik Ccnb2 Gpaa1 Fnip1 Setd5
Zhx1 Fam149b Arpc4 Ap2s1 Gabra4 Nkiras2 4933430I17Rik Atn1 Qars1 Tmed10 Clec16a 4930447C04Rik Etfdh Mrps31 Ank2 Aak1 Zfp811 Zbtb40 Hsp90b1 Tsc2 Thap1 Srpra Gabpb2 Tomm40 Sav1
Luc7l2 Rps3a1 Rnf19b Ccnt2 Mpv17l2 Elovl5 Zfp143 Tlr9 Crlf3 Mttp Large2 Dyrk1a Prkcd Aim2 Lmf2 Lars1 Tfpt Pkp4 Zscan22 Rad51c Zbtb25 Mospd2 Kat8 Efnb2 Map3k1
Bod1l Zfp120 Vps18 Erbin Dctn5 Cln3 Tmem231 Brpf3 Cpsf6 Slc30a1 Etf1 Hspe1 Adamts6 Mapkapk2 Eef1akmt4 Clec12a Dpp3 Hmmr Nfkbiz Snrnp40 Grcc10 Gm11175 Isoc1 Nptn Tcf3
Gm973 Cops3 Iws1 Tiprl Ddx55 Dcp1a Ppp4c Txnrd1 Eml5 Herc2 Polr2b Capn15 Znhit6 Dennd1b Tmem9 Pcsk7 Cdk17 Zdhhc9 Nsfl1c Rsbn1 Sox4 Gapvd1 Cfap20 Zfp68 Cpt1c
Cap1 Zgrf1 Cyhr1 Cstf3 Anxa11 Dnaaf3 Brf2 Kif23 Kctd12 Actr2 Cox11 Vps13a Sec13 Szt2 Mcm3 Mettl3 Clic1 Xntrpc Calm3 Recql4 Grk6 Nvl Gstt1 Prss36 Saxo2
Dach1 Specc1 Slc68a1 Elavl1 Sapcd2 Gmpr2 Slc41a1 Nsun3 Flywch1 Zc3hav1 Gypc Nek7 Gm28047 Ect2 Kat7 Matr3 Gm29394 Mon1b Relch Dmap1 Chaf1a Cdkn2b Srsf6 Zfp998 Zfp286
Tulp3 Gpsm3 Mob3c Dohh Gm20449 Eri3 Zcchc8 Snrnp27 Bcas1 Nipsnap2 A930002H24Rik Nab2 Rab25 Cmklr1 Vmac Tatdn2 Tyw2 Cntd1 Klhl28 Atxn2l Map3k14 Zfp36 Kctd7 Ergic3 Racgap1
Cdca8 Atp5f1d Cdc123 Chchd4 Larp4 Pms2 Rabep1 Adap1 Irak2 Serpinb9 Arid3a Trib2 Ppp4r3b Nectin2 Zfp74 Lyl1 Atat1 Sack1d Agps Tbcd Lin52 Ribc1 Rps6kc1 Trim37 Prdm9
Arl6ip1 Rab11b Slc39a13 Cdnf Ubb Tmem127 Bahcc1 Sephs1 Hmg20b Dgcr2 Fam234a Rnf43 Dclre1b Kpnb1 Ell Dhrs3 Nsun4 Plekha4 Incenp Dlx1 Hnrnph3 Fam204a Fsip1 Hddc3 Fastkd1
Castor2 Golm2 Rnf225 4930469K13Rik H2bc9 Nr3c2 Sptlc2 Mxd1 Fam120c Cdan1 Nr0b2 Dgkq Lrwd1 Ppfia3 Armc1 Ier5 Zfp1003 Rsbn1l Hars1 Mgme1 Bmal1 Cnnm2 Srsf5 Ube2c Lrp8
Khdrbs1 Rnf181 Mtpap Trim59 Bacc1 Stat6 Inka2 Wbp11 Igsf9 Mbip Cep85 Mllt10 Nphp4 Csde1 Tnks Hbp1 Nup37 Sort1 Psmc5 Rabl3 Gpr137c Prkaca Eno2 Stx16 Zfp174
Cdk1 Fam228b Igsf9b Dbp Cox6b2 Nif3l1 Mtr Brsk2 Glipr2 Mrpl33 Zeb2 Olfml3 Mettl28 Inpp4b Arf3 Miga2 Clns1a Nck2 Actn3 Ints7 Naa38 Slc15a3 Icam1 Kntc1 Asb7
Stard10 Mospd3 Slco5a1 Tvp23a Immp1l Setd3 Clptm1 Letm2 Hnrnpll H2ac23 Phb1 Dhx58 Mrpl57 Snhg16 Grap Fam161b Psmb7 Stim1 Cwc15 Ythdf3 Rps28 Psat1 Zfp605 Zfp867 Srsf4
Haus7 Hivep2 Slc12a2 Iqck Gga3 Sgsm1 Scyl3 Prdx1 Slamf9 Ctsc Gm26965 Pter Hic2 Rnf145 Atraid Atoh1 Eif2b4 3300002I08Rik Sac3d1 Gnb2 Aldh7a1 Ppp6r3 Safb2 Bmyc Rcor1
Rnd1 Slirp Slc5a6 Baiap2 Pnrc2 Tmem79 Atg16l1 Trim24 Sema4d Kcnn2 Uggt2 Thoc1 Usp40 Nlk H2-Oa Lyst Birc3 Gm43517 Ndufs1 Tcam1 Rab8a Apex2 Arl6ip6 Tyw1 Ltn1
Gm14406 Sgo2 Cul4b Slc25a17 Phrf1 Osbpl3 Zfp799 Rasgrp4 Pdpk1 Ddx50 Srsf2 Lnx2 Lrrc42 Anp32b Sap30l Nck1 Dnaaf5 Prdx4 Rpl26 Dusp22 Ccdc97 Magoh Rnf220 Ilf2 Rbm39
Arnt Dag1 Clcc1 Tdp2 Foxk2 Ik Atpsckmt Kif2a Rfng Timm10b Psmb9 Pik3r1 Zfp770 Rpusd3 Bckdk Brip1 Pdia3 Apobr Ctdspl2 Hmbox1 Ell2 Kxd1 Snrnp70 Man2c1 Sufu
Rasgrp3 Tpra1 Rpl27 Hsp90ab1 Atp5f1a Tipin Kdm5b Fkbp6 Hyal2 Zfp961 Zfp809 Pfn1 Rrm1 Srcap Bbip1 Dennd2c Nubp2 Otulin Adnp2 Odad4 Glul Cblb Erlec1 Me2 Zbtb9
Ccnl2 Mlh1 Dnpep Pitx2 Etfb Yars1 Ssbp3 Siah1b Dck Irf5 Bcl2l1 Prrg2 Ubr3 Ascc2 H2ac15 Ccdc73 Slc25a53 Tab3 Relb Cebpg Xrcc3 H2-Ab1 Zfp157 Rptor Ap2a2
Mlec Dcaf17 Psmd5 Wnk1 Tfip11 Sfxn5 Slfn2 Cct7 Oxsr1 Gm10644 Cxcr3 Pold3 Gna13 Eif3j1 Crebrf Eno1 Cyld Chka Zfp954 Rbpj Rps6 H2bc3 St3gal5 Napsa Max
Cyb5d1 Zbtb22 Isoc2a Abi3 Ogdh Erich1 Ing4 Eci2 Chchd6 Dnajb11 Tmem129 Jtb Susd6 Hmgcr Ncam1 Proser1 Psmd3 Mdc1 Trappc13 Tmem220 Rps25 Baz2a Sec24c Nptx2 Zfp3
Ing3 Zeb1 Atpaf2 Dnajb5 Cenpe Calcoco1 Adamts3 Ckap5 Malt1 Pten Fam135a Wfdc21 Sp2 Neurog3 Efl1 Lrrc46 Vps16 Sema3a Mocs1 Spryd4 Arrdc4 Mrpl51 Spdl1 Phf5a Tmco1
Lpcat3 Btbd10 Ate1 Ska3 Txlnb Acly Taok1 Stk25 Nucks1 H2ac1 Pcsk4 Cdk6 Kidins220 Ppp1r2 Nfs1 Rsph4a Ewsr1 Hectd2 Syn1 Senp3 Pcm1 Rprd1b Tsc1 Ythdf2 Yif1b
Hif1a Ripk2 Myo9b Zfp213 Cdc14b Aurkc Nsd3 Dnajc2 Impact Aco2 Tec Cdk2ap2 Klhdc9 Pramel12 Fzd7 Spred2 Usp35 Krr1 Rasal1 Xbp1 Mief1 Myg1 Diaph1 Ptpn18 Tbl1x
Lin7c Gtf2a1 Tpm3 Fgd6 Rbm8a Pld4 Ptma Zfp768 Utp23 Kazald1 Dcun1d4 Klhdc4 Pnpla7 Dusp10 4933427D06Rik Sec23ip Cnot4 Zfyve21 Tango2 Chac2 Glis1 Sfxn3 Larp7 Scyl2 BC025920
Tmed7 Rragc Chmp4b Exosc1 Top2a Gadd45g Pfkfb2 Prkar1a Tor1aip1 Ppp1r11 Ccng1 Hcn4 Cntrob Aga Ncdn Sanbr Tssc4 Tmem63b Tmem45a Jmjd4 Iqgap3 Hsf2 Tcof1 Upf3b Abhd18
Phpt1 Enkd1 Ptpdc1 Myef2 Hmgn3 Cfap70 Mrpl40 H2-Eb2 Ercc6l Maco1 Ccnb1 Zfpl1 Gabrb1 Mbd5 Gata1 Hpf1 Atp5po Fubp1 Ralgps2 Katnb1 Anp32a Ctdp1 Mrtfa Psmb5 Ncapg
Ccp110 Nudt6 Gse1 Gpr107 Zc3h6 Cep104 Rps18 Mcf2l Atf4 Ppp2r5b Rplp0 Ptpn21 Shmt1 Zswim3 Ube2g2 Cilk1 Rgs9 Mau2 Slc26a2 Usp5 Bcl2l11 Rhoq Rflna Slc35a4 Tex19.1
Chd2 Sh2d3c Mageb3 Ppp3ca Znhit3 Kif11 Neurl4 Slc4a7 Pgr15l Rfk H2az2 Klhdc10 Imp4 Ss18l2 Dnajc7 Dpp9 Rbm34 Fam76b Ifrd1 Avpi1 Arsk Carmil1 Zfp1005 Rabgef1 Exoc1
Pdp2 Nup160 Mysm1 Cdkn2d Atp5pd Ddx20 Dusp16 Kcnc3 Dnai3 Polg2 Crip3 Cdk5rap3 Cox7b Tardbp Sertad2 Snx27 Chac1 Ltbp4 Pbx2 Babam2 Ecsit Terf1 Hvcn1 Calr Bid
Thap11 Aifm1 Mark2 Cyba Mcee Stxbp4 Rbm38 Agbl5 Arhgap30 Tcf25 Slc25a11 Foxa3 Tnfsf9 Mettl9 Cdkl3 Cox4i1 Vrk1 Nrf1 Hap1 Mfsd2a Ndufs6 Ptpn4 B3galt4 Ndufaf1 Fignl1
Tab1 Tbc1d10a Hsbp1 Fkbp5 Zfp868 Cst3 Lca5 Prmt8 Snx16 Ajuba H2ax Dcun1d5 Ebi3 Cenpx Clock Ciapin1 Notch1 Coa6 Sp9 Nt5m Morn1 Ing1 Mrpl20 Ywhaz Mcl1
Tmem245 Spryd3 Trmt6 Wwc2 Fra10ac1 Zcchc24 Pcdhgc4 Ppm1a Ppm1d Zbtb11 Crot Tia1 Srsf1 Usp4 Zbtb3 Pex1 Ribc2 Ntmt1 Sirt2 Hnrnpa3 Rwdd3 2610318N02Rik Hspa2 Lrif1 Znrf1
Zfp472 Zfp689 Prr14 Rictor Dcun1d3 Snapc5 Zfp827 Qtgal Togaram1 Cntn2 Mrpl22 Tpcn1 Rraga Ankrd17 Gas2 Naa15 Rrs1 Cbr4 H2aj Hykk Isoc2b Aldh6a1 Stard4 Gm29427 Leprot
Phldb1 Pet100 Rara Nckap5l Ctdsp1 Syt2 Dpcd Ndrg4 Zfp81 Cnot2 Pbxip1 Kbtbd7 Rtf2 Yipf5 Zfp738 Fkbp1a Prr11 Ybx1 Dnaja2 Mak16 Bag4 Hnrnpul2 Ctdnep1 Foxred1 Sema4a
Agpat5 Bcam Ric8a Snx32 Arhgef12 Tex101 Tsr1 Trp53 Ppp1r3b Gpn3 Stag2 Mea1 Ppox Ikzf5 Taf11 Psma6 Wtap Pfkfb3 Far1 Tars2 D2hgdh Dnai4 Cdca3 Gimap5 Pald1
Mfsd8 Tigd3 Cimip3 Tspyl2 Abcb7 Ckap2l Bbs10 Akt1s1 Macrod1 Wdr5b Pik3ip1 Tmem209 Mmachc Lsp1 Pja2 9430015G10Rik Ntan1 Pgap6 Jmjd1c Stard3nl Lmo4 Rp2 Fbxo16 Ak5 Aamp
Bbx Atxn10 Cope Rab5c Qser1 Tdrkh Adad2 Prx Ppp2r1a Per1 Arl14ep Sod1 Asb8 Pan2 Nudt13 Ttll10 Hnrnpk Catsper2 Snx5 Mettl17 Atf6 Cntrl Marchf2 Fdxacb1 Lztr1
Zfp62 Rpa3 Nol9 Ttc16 Tlk2 Romo1 Pitrm1 Arhgef10 Arl1 Mapk10 Lzic Psmg1 Micos10 Ehd4 Snapin A430033K04Rik Rbmx Camkk1 Trav13-5 Large1 Abhd13 Rpl23a Chst12 Maml2 Rps19
Insr Alcam Fbxo48 Rbm6 Itprip Sh2d6 Il2rg Map3k3 Slf2 Gm28051 Nap1l4 Ubqln2 Uckl1 Ctnnb1 Shisa5 Gtf2i Rbm27 Rab4b Eaf2 Camk2d Rtn4 Elf1 Sumo3 Mark3 Foxo1
Krtcap3 Sim1 Dpysl5 Troap Dynlrb1 Rnf8 Csnk1g3 Tsc22d1 Ccdc174 Ddost Clpb Rnf214 Coil Hnrnpf Meak7 1110004F10Rik Gspt1 Herpud2 Mettl16 Btbd8 Clp1 Plekhm3 Cul3 Kdm6a Wdr25
Gls Fndc3b Prr36 Gpc2 Sbno1 Tyw5 Lsm8 Tmem248 2610008E11Rik Lsm3 Smpd5 Cnot6 Ca11 Slc25a26 H2ac22 S100pbp Nmd3 Mipol1 Dnajc30 Kyat3 Mrpl34 Kif2c Nox4 Suv39h1 Rcan1
Mitd1 Xpc Atxn1l Poglut2 Parpbp Cdc5l Sgsm2 Mpp7 Wfs1 Mef2c Abcf2 Arid4a Zfp346 Myo9a Psma7 Narf Oaz1 Samtor Tbl1xr1 Dnajb4 Trafd1 Zfp940 Fbxl13 Cbx7 Elovl6
Pdk2 Slc52a3 Noa1 Nicn1 Lmtk2 Acaa2 Poc5 Ireb2 Tnik Ngdn Znhit2 Zfp952 Ube2v1 Zfp553 Emc2 Khdrbs2 Hacl1 Hoxc6 Cyp2u1 Eeig2 Dynll1 Slc39a7 Fosb Zfp937 Appl1
Kctd9 Aldh18a1 Cpsf3 Zbtb8b E2f7 Cdk5rap1 Ndufa11 Ptpa Kmt5a Got1 Arl4a Ppp1r10 F8 H2az1 Zkscan5 Atad1 Rbm42 Acadsb Zfp40 Fzd4 Itgb3 Cfap97 Snx29 Ppfibp2 Ddit3
Sp1 Atxn7l3 Rpain Nprl2 Rps23rg1 Arx Tpm2 Atmin Msl2 Cbx1 Arid5a Pllp Gpalpp1 Epb41 Idh3g Tnrc18 Tcf19 Entrep3 Creld2 Map2k2 Fbxw7 Tpcn2 Nol6 Chchd3 Exosc4
Zfp84 Tph1 Serpine1 Armc5 Abcg4 Ccdc66 Gstt3 Wdfy1 Mrps12 Ttk Tnrc6b Ppig Tecr Dlc1 Pdxp Ifrd2 Strip1 Foxn3 Tsg101 Rps5 Sdhaf3 Cdk19 Gm10699 Pcyt2 Gabpa
Eif4a2 Xlr3b Cep20 Il4i1 Myo6 Palb2 Galt Syngr1 Rufy1 Rabgap1 Gdap2 Ap4m1 Nhp2 Ip6k1 Cmss1 Ptpn6 Cenpl Fbxo8 Poll Tmem116 Zranb3 Cuedc2 Rbbp4 Myorg Rgp1
Spop Exoc8 Ubxn7 Eif2s2 Akap1 Jup Manbal Gm9958 Ncoa4 Zcchc14 Ormdl2 Slc4a2 Asb3 Nasp Nudt2 Notch4 D17H6S53E Phf12 Banp Ccdc88a Rpl10a Nup93 Nusap1 P2rx1 Aacs
Cecr2 Smoc1 Sertad1 Mex3a Fdx2 Pgk1 Ensa Oxa1l Trim68 Sun2 Eif1a Pogz Hdc Cltc Nelfe Fkbp8 Bak1 Spaca6 Pgap2 Dtl Fdxr Fbxo9 Cdkl2 Fam110a Mpc1
Actl6b Ruvbl2 Eeig1 Arid3b Gadd45b H2-Ob Capsl Hycc1 Rps6ka1 Zfp160 Wac Leng8 Mgst2 Hs6st3 Slc7a3 Fbxo36 Nutf2 Rab3ip Ifnlr1 Nfyc Mrpl37 Utp18 Bbc3 Lsm4 Smc1a
Copb2 Slc33a1 Coq7 Mcmbp Cycs Marchf7 Bub1b Hgh1 Zfr Smarca5 Nans Kantr Mlycd Gm9949 Id2 Gm28043 Pradc1 Slc39a3 Mboat2 Wbp1 Rimklb Macrod2 Tmem107 Gpr19 Gpx4
Psap Nmnat1 Ubac1 Cnnm3 Smc1b Pabpn1 Lig1 Cadm2 Thbs3 Cenpa Rab33b Usp1 Mrpl12 Igbp1 Ranbp10 H2ac12 Crtc2 Brca1 Ints3 Ndufv1 N4bp2l2 Ep300 Phf21a Elp5 Zkscan2
Ncapd2 Osbp Ddr1 Ncoa2 Anp32e H2ac7 Zfp93 Arhgef2 Chit1 Dnajc1 Rpl29 Zfand2a Taok3 Acbd3 Uaca Trnt1 Rpl10 Calm2 Ap4b1 Celf3 Plekhj1 Serf2 Gtf2e1 Nrbf2 Fam72a
Oat Eif1ad Ets2 Aimp2 H2bc27 Abl1 Zfp607b Amd1 Gm11992 Slbp Hspa8 Pcca Nop16 Blm Utp14a Ndufaf2 Ctnnd1 Shprh Ash2l Zfp941 Gtpbp2 Gsk3a Myh14 Ppp1cc Zfp935
Pold1 Rrbp1 Ociad1 Klhl7 Dmxl2 Ralgps1 Cops4 Tasor2 Srp19 Ehd1 Vps37d Gramd1a Atf2 Smc4 Dek Mylip Uba2 Hdgf Polr2d Denr Iqgap2 Selenos Hars2 Adss2 Btg1
Zfp820 Ift80 Ntaq1 Parp9 Zfp219 Zfp326 Kif14 Ube2s Cbx5 Chek1 Nkrf Sfpq Gm28778 Epm2aip1 Ucp2 Zfp91 Mllt3 Abhd2 Maskbp3 Gla Nabp2 Eif3b Ptrh2 Lmln Wapl
Rtel1 Polr1b H3c1 Fancb Psmb2 Dhx9 Kremen1 Pcif1 Bicd2 Jpt1 Ercc6l2 Ube2d3 Rpl24 Ormdl3 Gid4 Mdm4 Rap2a Tubb4b D5Ertd579e Il27 Tex14 Derl3 Eif2a Zbtb37 H2-Q6
Ttyh3 Ppp2r5e Mxd4 Sh3bp5l Rhbdd2 Ece2 Ncor2 Gm14325 Mtf2 Ica1 Rhpn1 H2ac6 Pef1 Erp29 Huwe1 Polr2a Gm14401 Psenen Prkrip1 Nfyb Rab40c Bnip2 Pnpla6 Bcorl1 Proca1
Gm6034 Tbck Stx12 Wrnip1 Cpd Usp53 Igtp Hsd17b12 Dis3l2 Etfa Cog3 Ogt Pemt Igfals Kbtbd3 Tap1 Cela2a Rbl1 U2af1l4 Lrrfip2 Ythdf1 Fam53a Tgif1 Pcx Ifitm2
Cenpk Atp5mc1 Rpl34 Rfx1 Niban3 Tubgcp5 Eif4e Slc39a14 Arnt2 Camk2g Prpf4 Gm20695 Fancg Calm1 Slc11a2 Atxn7l1 Fyco1 Apcs Numb Ggnbp1 Cks2 Rgmb Prim1 Prps1l3 Ppfia4
Tzmp1 Esr2 Gtpbp3 Mamstr Arhgap9 Swsap1 Wnk4 Utp11 Ap3m2 Ftl1 Tapbp Atp5me Galc Psmb8 Creb3l3 Dimt1 Cep350 Zfp563 Wdr3 Slc17a9 Mad1l1 Atp5f1e H2-DMb2 Sptbn1 Tor1aip2
Nucleolin Ndufab1 Tpx2 Otub2 AA474408 Trp53bp1 Abhd10 Harbi1 Tbc1d22b Pfn4 Tnfrsf8 Rspry1 6430550D23Rik Dgcr8 Hells Pomgnt1 Golgb1 Pold4 Drc3 Akap8l Chic2 Ciart Zfp446 Rufy2 Gon7
Klf16 Ppp1r15a Lsm1 Wrap53 Ppp1r13b Fbxl20 Ctr9 Btrc Ugp2 Foxp4 Kmt5b Psen2 Ccdc172 Rtraf Hmgb2 Xab2 Rbm19 H2-T10 Gstcd Dolpp1 Prdm10 Pagr1a Mcm10 Rell2 Gpbp1
Prkdc Dok3 Gsto2 Coro2b Nup153 Ankrd27 Tusc2 Rapgefl1 Pycr2 Traf7 Card11 Mtx3 Alg3 Tmem33 Ccnf Ints5 Gipc1 Fars2 Sh3bp1 Sdf2l1 Rfx5 Setdb2 Dcaf11 Ccdc167 Inhbe
Ap1b1 Psmc2 Armc7 Kdm4d Acaa1a Cip2a Hemk1 Nxt1 Snrpd2 Dazap1 Pam16 Irf1 Erp44 Msh2 Emid1 Rpl17 Ifna4 Sarnp Ssmem1 Pnn Stx4a Tbce Rad51b Eloc Glcci1
Rmi2 Utp3 Zdhhc24 Qrsl1 Atf7ip Trmt10a Taf1 Kcnab2 Il4 AI987944 Napa Vamp4 Zfp608 Dennd4b Tubg2 Rnf213 G3bp2 Dclre1c Stard7 Gm7008 Zfp871 Cul4a Cmbl Armcx5 Sharpin
Klhl25 Prdm11 Kat6b Cenpw Sp3 Ms4a1 Prkd2 Scap Ppan Fchsd2 Gart Snrnp35 Marcks Fnbp4 Gpank1 Gemin8 Zer1 Nucb1 G2e3 Abtb2 Naa25 Pfkfb1 Uspl1 Mgat4b Ftsj3
Rpl19 Ubr7 Bmf Kin Dhrs11 Zbtb45 Inpp5b Vpreb1a Grn Las1l Nfam1 Ncapg2 Cks1b Ormdl1 Pex7 Zfp24 Rpia Thada Tmem60 Pals1 Parp3 Mob1b Rc3h2 Zswim4 Fdft1
Catspere2 Stim2 Gbf1 Dars2 Cdc25a Nop58 Cdkn3 Eda Rps15a Vps51 Coq6 Morf4l2 Mrpl30 Add1 Ppil2 Ppp2r3d Umad1 Naa20 Zfp512b Cnbp Nmt1 Rbfox2 Gm14393 Suclg2 Atf6b
Kif21b Zswim9 Spcs2 Ccdc9b Tob2 Guf1 Tedc1 Mrps17 Rab28 Pate2 Slc25a5 Acin1 Mzt1 Arhgap35 Tmem217 Trim17 Crat Rala Anapc15 Mecp2 Hnrnpc Drc4 Wbp1l Bivm Dcaf7
Ndufb3 Tesmin Gys1 Gmfg Zfp786 Rlbp1 Cenpt Anks3 Ccnk Kdf1 Zc3h18 Nf2 Bub3 Dhx40 2200002J24Rik Rps2 Tmem256 Septin7 Pkm Stk40 Pik3r2 Atp9b Mettl13 Mterf2 Rab36
Riok3 Lgals8 Lmna Srgap2 Rpl36a Cic Gltp Slc25a38 Robo2 Ggct Pign Cenpf Invs Pcnx3 Cyb5rl Atp5mk Dcaf6 Zfyve26 Parvg Alkbh7 Nadk2 Ccdc126 Cat Cth Ankfy1
Coa3 Gtf2ird1 Lrch4 Speg Zfp420 Thoc6 Pole Zfp46 Vezt Mov10l1 Ibtk Copz1 Dusp2 Vdac3 Stt3a Mcts2 Ptpn9 Tmem143 Atp5f1c Eef1b2 Gsk3b Fam167b Kdm4a Zfp189 Lrguk
Golt1b Ramac Dbr1 Tepsin Tle3 Park7 Ufd1 Lasp1 Acsl4 Katnip Septin10 Atad2 Rrp36 Aip Cabp1 Arhgef1 Nipal3 Vbp1 Erg28 Zfp958 Wdcp Mns1 Jade2 Cyb5b Cchcr1
Tmem38b Cyb5r4 Npc2 Strip2 Ccdc61 Timm8b Foxr2 Gm20441 Mrps30 Phax Bdnf Nherf1 Tmem97 Zfp652 Brd9 Aktip Dnah6 Crem Trmt10c Tubb5 Coro1a Srrm2 Dennd3 Itsn1 Dnm2
Hydin Eef1a1 Cetn3 Wdr75 Timm13 Zfp1 Ankrd39 Ttc32 Scg3 Hs2st1 Ube2n Rsf1 Pnkp Atosb Zscan2 Cd2bp2 Tmem18 Abca7 Gps2 Rps6ka5 Zfp128 Shc4 Dpagt1 Pnrc1 Trmt2a
Rbbp7 Gm43720 Gm42688 Zfp959 Rbck1 Acap2 Scaf11 Dcp2 Ldb1 Ccdc71 Josd2 Cyc1 Nup54 Aasdhppt Ldlrad4 Polr3h Supt5 Osbpl9 Patl2 Pdhb Tmem161a H2ac25 Mis12 Aldh4a1 Sigmar1
Ece1 Fam117b Hexd Exo5 Icmt Slc25a19 Mief2 Mid1ip1 Atf7 Septin9 Setd1a Slc8b1 H2bc12 Fh1 Sucla2 Eea1 Creb3l2 Npc1 Ube2l3 Atoh8 Zwilch Bmi1 Alg12 H2bc7 Trappc4
Gm29609 Ybx2 Ubqln1 Rai1 B3gnt2 Hps1 Chchd5 Nudt1 Zfp691 C5ar1 Dpy19l3 Kif7 Ecd Drc8 Sh3kbp1 Limd2 Ythdc1 Hnrnpl Tomm70a Sun1 Smg5 Shmt2 Gm21992 Lrrc28 Dis3
Fam117a Mrpl14 Frg2f1 Ube3a Ift140 Tmpo Rfc5 Isca2 Tmsb15b1 Mpzl1 Gpatch3 Ptpn12 Lrsam1 Mtor Cfap74 Zbtb26 Srsf10 Rbks Rnpc3 Etv1 Crebl2 Zbtb20 Dmrtc2 Zmpste24 Polr2e
Ash1l Cstf1 Tpp1 Retsat Yme1l1 Tspan31 Gm5475 Tuba3a Kynu Selplg Mat2b Cep41 Ift38 Mrpl53 Slc25a4 Actn1 Gm14322 Ift27 Mettl8 Adamts10 Pdk4 Foxj3 Med8 Vmp1 Slc25a40
2410137M14Rik Homez Rbm15 Tada2b Arrdc3 Tcp1 Zfp597 Abat Bclaf3 Peli1 Rgl2 Ccl25 Zzz3 Gmnn Acsf2 Glo1 Gng7 Eno4 Vcl Hexim2 Zfp1004 Oxr1 Acbd5 Pgp Polr2i
Zbtb4 Dlgap5 Ssc4d Chchd7 Itgb3bp Eif4e2 Capzb Ptprs Yae1d1 4930503L19Rik Gramd2a Rnaseh2a Tctn3 Arid4b Ddx49 Ubr5 Gm10762 Ubap2l Prcp Nfatc2ip Dbi Pipox Uck2 Fam169b Pebp1
Crygn Sall2 Immt Blzf1 Zbtb5 Dffa Ypel5 Pbx3 Sowahc Yipf3 Pex16 Kif24 Micall1 Irs2 Ly96 Pigc Vangl2 Tada3 Agk Usp32 Chchd2 H2ac11 Mgat1 Arvcf Nanp
Sipa1l1 H2-T23 Hdac7 Adrm1 Pcdh10 Zdhhc13 Bpnt2 Zfp526 Gtf2h4 Dedd Vdac1 Prkce Cbarp Pls3 Mfn1 Cops7b Eif5a Cd74 Mobp Zfp551 Samm50 Mef2a Cyp2j6 Kdm5a Cnot1
Skic3 Odr4 Syt11 Atf5 Atp5pb Zbtb38 Mafg Pex14 Serbp1 Rps17 Sesn2 Gnaz Yy1 Isg20 Tfeb Stk11 Etaa1 Dusp7 Gm12830 Cep192 Tmem135 Ofd1 Cpeb4 Rabac1 Nudt21
Mapk1 Cwc22 Gpc1 Lypd4 Mnt Prr23a1 Tsnaxip1 Set Sin3a Frmd5 Cyrib Zbtb7b Il6st Reep6 Rnf157 Gucy1b1 Pcid2 Atg4b Lix1l Hdac4 Mapk14 Eps15 Tacc3 Tmsb15l Ivd
Gdi2 Cd68 Ssh2 Med21 Midn Tcirg1 Dync1li2 Zfp566 Myadm Alkbh3 Ogg1 Gatad2b Piwil2 Tlnrd1 Smg7 Ulk2 D1Pas1 Tmsb15b2 Ints1 Akirin1 Srrt Dexi Enpp5 Nars1 Gatad2a
Ppwd1 Foxh1 Arhgap12 Rps26 Prkar1b Dusp4 Tex13b Araf Gnai2 Chd6 Plekho1 Rogdi Jarid2 Otub1 Cd2ap Chfr Tpr Ptbp1 Bzw1 Tnfrsf9 Vasp Mcm7 Anapc5 Zfp975 Rnf149
Faf2 Sycp1 Shkbp1 Slc25a25 Zfp938 Aen Usf3 Canx Alkbh6 Tmx2 Aplp2 Caskin2 Ddhd2 Zfp579 Rbm44 Ap2a1 AU040320 Casp2 Zfpm1 Usp36 Pex12 Zfp260 Cggbp1 Gtf2a2 Snx17
Hnrnpab Ino80b Sgk3 Bpgm Mrps23 Klf13 Ptpn7 Hip1 Cdk2ap1 Zik1 Ubqln4 Ubc Gm9 Lrp11 Npm1 Lgals7 Vma22 Rpl35 Ogfod1 Atp5if1 Plekhh3 Junb Pdcd4 Zfp687 Cenpb
Slc39a4 Runx3 Gps1 Vamp8 Ssr4 Ube2f Asap1 Fyn Cpsf4 Pigm Faap24 Lamp1 Mettl25 Fzd6 Sec14l1 Ppm1k Mmab Gin1 Lman2l Mycl Hmgb3 Drc10 Ift74 Sipa1l3 Pnisr
Rbmxl1 Shc1 Kif22 Ppp1r35 Ndufaf8 Pbld1 Mvd Plcxd1 Gpt2 Cdh7 Mbd3 Haus6 Rasl2-9 Fbh1 Cct3 Mybbp1a Sdc4 Mrpl16 Recql Ccnd2 Fryl Slc39a6 Emc8 Dnajb3 Amer1
Aamdc Hivep3 Pltp Bcat2 Sumf1 Tmem160 Cdc25c Timm10 Shisa7 Rpl28 Nrdc B3galt6 Fxr1 Ccnd3 Atp6v0c Trip12 Gclm Pcbp2 Rps21 4833439L19Rik Maml1 Wdr77 Ebag9 Cyb561d2 Oscp1
Brd2 Gtpbp1 Nthl1 Cep68 Flot1 Asxl1 Rundc3b Rrad Ccnj Shld1 Fkbp14 Spin1 Ppm1b Ccnt1 Dscc1 Elp2 Ranbp17 Ccdc77 Gtse1 Zfp414 Itpka Vps28 B230217C12Rik Serp1 Pms1
Pa2g4 Rab1a Kat6a Rcl1 Eif5 Ddx23 Lyrm4 H2-Q7 Tanc2 Agfg2 Arhgef9 Dffb Nat9 R3hdm1 Sil1 Kcnh4 Nopchap1 Ttf2 Edrf1 Podxl2 Trmo Txnip Slc25a28 Polr1d Pabir1
Cttnbp2nl Cdca5 Atf7ip2 Myadml2 Dhrs13 Cdc26 Lynx1 Asnsd1 Exoc7 Sertad3 Abcc5 Polr3b Enox2 Ttc23 Itga6 Rpl18 Cuedc1 Rnf5 Sdf4 Hspa14 Sox30 Arpc3 Cit Smdt1 Rorc
Tm4sf5 Ap2b1 Cd40 Lyrm7 Ptges3 Apol10b Cc2d1b Dpep2 H2ac8 Dhx35 Tmtc4 Etv4 Mccc2 Spg11 Ints13 Tmem94 Mier1 Plgrkt Cnot8 Pkig Tm7sf2 Rbm4 Whr1 Kdm5c Rb1cc1
Hira Hras Gpx1 Bag6 Fbxo5 Aurkaip1 Tpp2 Arhgap20 Raver1 Ttll5 H2ac4 Zfp667 Ccdc32 Ifitm7 Dhcr7 Crebzf Higd2a Rtkn Klf11 Ube2e3 Eln Vps52 Sfr1 Plin3 Rcor2
Yipf4 Sf3b4 Knop1 Rpn2 Nol7 Bloc1s3 Ksr1 Ptp4a2 Spata33 Zbtb1 Ahctf1 Hnrnpul1 Zfp39 Cd24a Myb Nlgn2 Nuggc Mapk9 Mrpl41 Heatr6 Hdhd2 Ncaph Thap2 Hp1bp3 Dpy19l4
Hnmt Pla2g15 Ecpas Ppp2ca Usp44 Stard6 Qpctl Mrpl50 Hspa5 Tbcc Zswim1 Camta1 Sec23b Lefty1 Phtf1 Llgl2 Rpp38 Tbkbp1 Endou Krt222 Kcnn4 Slc2a3 Sphk2 Itpk1 Tnni2
Man2b1 Slc30a6 Trim45 Gmppa Mms22l Qki Frem2 Cramp1 Khsrp Ezh2 Cnih4 Six5 Cdca2 Zfp639 Pola1 Top3a Zfp27 Psmd4 Akt3 Zfp994 Ntn1 Sptan1 Arl15 Mtch2 Ric8b
Ankhd1 Cabin1 Tex12 Trmt1 Herc1 Hs3st3b1 Xpo1 Tle6 Bin2 Vcpip1 Agbl3 Arf4 Desi2 Gm19426 S1pr2 Orc4 Ptcd1 Pprc1 Ankk1 Foxp2 Tead2 Ptrh1 Tmem101 Memo1 Wdfy4
Klhl15 Kpna1 Upf3a Alg10 Dtx3l Ppil3 Zfc3h1 Tsfm Suz12 Sephs2 Sf3b2 Syngr4 Commd10 Fam20b Baz1b Rcc1l Dynll2 Med22 Tmem42 F11r Ube2i Tars1 Tab2 Yju2b Asph
Cd80 Fam76a Fam161a Pdzd7 Trap1a Zfp398 Nub1 Eif3l Mvk Ninl Hspa4 Wdr59 Rmi1 Msl3 Grb2 Txndc9 Sde2 Armc8 Jpt2 Mrps7 Naa60 Snx11 Lig4 Sar1b Thap7
Zfp1006 Reps1 Nedd8 Jakmip1 Akap11 Polr3k Tbc1d31 Rpl7a Pcf11 Myh10 Alkbh1 Ganab Trim23 Brpf1 Med24 Dhx33 Cds2 Atp6v0a2 Tg Acp2 H2ac21 Zbtb7a Rfesd Zrsr2-ps1 Nr2c2
Sf3a2 Arap1 Styxl1 Scfd2 Nufip2 Mrpl55 Golga3 Mthfd1 Smarcd2 Pdp1 Armc10 Gm6871 Cnot3 Xndc1 Scaf4 Rpl6 Pcgf5 Xrcc4 Elavl2 Zfp467 Ubr2 Actr1b Cdk8 Prrt2 Polr1c
Necab2 Afmid 4930550C14Rik Tollip Rfwd3 Tsacc Fam168a Csnk2b Kif18b Nufip1 Irgm2 Cox14 Oip5 Vegfa Rnf38 Nfatc3 Osbpl2 Elp4 Atxn2 Mon1a Cfap184 Arcn1 Zbed6 Ttc14 Gm14443
Fam185a Rad23a Lin37 Sf3a3 Ppm1m Pwwp2a Uhrf1 Phb2 Fancf Lmtk3 Cotl1 Smim13 Tnrc6c Llgl1 Cntn1 Eif1 Rasgrp2 Miga1 Svil Lrrc14 Nhsl1 Spsb3 Atrx Tmbim6 H1f2
Plcl1 Tspan4 Zdhhc16 Fbxo15 Pkp3 Celf2 Dhtkd1 E2f8 Zc2hc1a Commd1 Smarcad1 Wars1 Clcn3 Inpp5f Thumpd3 Wdr44 Tnfaip8l1 Rccd1 Pcbp3 Mdh2 Atad2b Samd15 Gdi1 Mcm8 Glipr1
Zfp280d Rpl18a Nfkbib Gm26920 Ier5l Cep44 Mrpl28 Ube2z Ints2 Banf1 Scamp5 Abi1 Ube2b Ankzf1 Rpf1 Lmcd1 Trip13 Arid1a Ssx2ip Tafa3 Virma Zfp949 Lancl1 Srsf3 Fadd
Map10 Cdc20 Alg11 Sra1 Mpc2 Zfp280b Traip Traf2 Eif2ak3 Arhgap19 Mrpl43 Ccar2 Zfp574 Ankrd50 Bub1 Slamf6 H2bc1 Rab40b Slc35a5 Hint2 Sp4 Cables2 Hmg20a Nfia Slc38a12
Wdhd1 Zc3h7a Slc9a7 Elmo3 Fam216a Zfp119a Atp7b Nktr Il11ra1 Nuf2 Prkcz Nudcd2 Dctn3 Lsm14a Tmem218 Hsd17b11 Hnrnph1 Psme3ip1 Rexo2 Mesd Hes1 Cryzl1 Ypel2 Tprn Ccz1
Ankib1 Itga2b Ywhag P2ry13 Yif1a Trappc11 Kmt2b Slc17a5 Relt Ttc33 Morf4l1 Msrb2 Snrnp200 Usp26 Maip1 Chuk Os9 Klf5 Smg8 Rinl Pcna Fmn1 Kctd19 Gm19684 Tut4
Catsperz Chchd2l2 Engase Fut8 Gpn1 Arfip2 Itpr1 Wdtc1 Mmut Pigyl Ttc9c Btd Rex1bd Mrps22 Nt5c3 Tysnd1 Tcerg1 Lcorl Hadha Prpf8 Mavs Aldh16a1 Cab39l Gngt2 Mtfr1l
Nup107 Arl2bp Prpf40a Cyb5r1 Nfkbil1 Slc39a9 Dguok Fasn Fam222b Dido1 Aurka Zfp444 Tp63 Mastl Mre11a Per2 Bcas3 Fgfr1op2 Fbxo11 Dnhd1 Wnt10a Rpl13a Pdgfc Mef2d Togaram2
Jakmip2 Rab39a Lrrc8d Polr3gl Drosha Cenatac Tradd Mtx1 Akap13 Mad2l1bp Tuba4a Atg13 Qrich1 Ggnbp2 Ubp1 Rbm48 Papolb Sumf2 1810024B03Rik Zdhhc17 Gm2381 Pole3 Cacybp Pnkd Larp4b
Mr1 2810408A11Rik Rpl3 Pank2 Hnrnpr Dmbx1 Cdkn1a Cops2 A330017A19Rik Aars1 Gna12 Terb2 Pum3 Il16 Bod1 Stx5a Pbld2 Psmf1 Zfp740 Tbc1d1 Rassf7 Rnf26 Nosip Gpr180 Acyp1
Gli3 Lmbr1 Cnpy2 Tlk1 Tgfbr1 Ado Tas1r1 Mbd2 Nup35 Cdc42ep4 Ddias Cct5 Tpd52l2 Hikeshi Hdac6 Pax9 Dcaf5 Rhbdd3 Grk4 Pcbp1 Kansl2 Rpl37 Ccdc107 Ccdc85c Sec11a
Atg9a Exoc4 Prr13 Repin1 Abcb8 Evi5l Bloc1s6 Phip Prc1 Gtf2b H2-DMb1 Unk Maf1 Dcaf8 Zfp882 Zbtb18 Amz2 Rbm26 Pou4f1 Eaf1 Agpat1 Zfp971 Srf Emg1 Txlng
Isca1 Hyou1 Pcp4l1 Stat3 Mccc1 Snrnp25 Hdgfl2 Nop14 Eif3h Fos Gpatch8 Sdr39u1 Eif4a1 Cry2 Mcrs1 Phc2 Pcmtd1 Cand1 Mllt6 Hnrnpa1 Sars2 Scly Pxmp4 Usp22 Fancc
Stag3 Limk2 Gm20518 Rybp Efcab11 Med19 Lins1 Hmgb1 Dusp19 Tmem242 Csk Dgkz Hltf Mapkap1 Gm16253 Slc5a5 Api5 Tlr3 Btn2a2 Lman2 Snap47 Pigs Cdc45 Zfp335 Rbm4b
Zfp148 Tbccd1 Tfrc Safb Nup133 Elk1 Papola Pdia6 Pacsin2 Stc2 Lrp2bp Phf13 Ogfrl1 Cstf2t Vsir Tspyl4 Hif3a G430095P16Rik Rad54l Gdpgp1 Anxa6 Igf2bp3 Haus4 Rab8b Pknox1
Cracd Atp6ap2 Sox12 Rpl4 Vps26b Yipf2 Ruvbl1 Dnase2a Tlcd1 Mllt1 Stip1 Mfsd11 Mrps18b Grpel1 Col15a1 Eif2ak2 Pdcd11 Wdr73 Zscan20 Nagpa Irf8 Dgat1 Acox3 Gapdh Bclaf1
Rab3a Crim1 Cnot10 Adh5 Mprip Rreb1 Manf Pask Psma3 Arf2 Gm12258 Arih2 Megf9 Rnf24 Kbtbd6 Med30 Zranb1 Nfe2l1 Ywhaq 1700056E22Rik Mfap3 Mast1 Ngrn Zc3h10 Acot8
Mrpl27 Brinp2 Smpd3 Pgd Coq9 Slc16a3 B4galt7 Rad54l2 Mpp2 Washc3 Mamdc4 Actl6a Ssr3 Eif3f Pdcd1 Aimp1 Spata1 Dcbld2 Cyp2r1 Kansl1 Mrpl18 Ppih Prpf40b Smarcal1 Bahd1
Mroh1 Hmgcs1 Nova1 Zfand6 Mme Pih1d1 2210418O10Rik Auh Plekha2 Casp8ap2 Smcr8 Homer3 Ahsa1 Ubac2 Trmt112 Spmip7 Sel1l Tgif2 Brwd1 Dcaf4 Mrps10 Agtpbp1 Miip Dusp1 H3c2
Zcchc17 Hist1h2ap Kif1b Kank3 Zfand4 Ppp1r12b Sec31a Ak2 Hdac8 Kpna2 Dync2h1 Psd4 Mthfd2 Arpc5l Rpl5 Ddx39a Rsl1d1 Fhit Uqcc1 Lrrn4 Ankrd16 Uvrag Vcan Hmgn5 Cfap54
BC051142 Pgam5 Tcf12 Morn4 Skic2 Dipk1b Ppdpf Tprg1l Cfap36 Ttbk2 Gm10964 Ssr1 Ung Trap1 Ptpn23 Coq8a Ip6k2 Tmem222 Ypel3 Adamts17 Herpud1 Dnajc15 Cdv3 E2f1 Hspb6
Ppp1r7 Zfp455 Smndc1 Ercc5 Fip1l1 Senp7 Mrps28 Kctd5 Fbn1 Nhlrc3 Ankrd40 Dcaf10 Hpse2 Clstn3 Orai3 Asf1b Ercc1 Ppard Get4 Inpp4a Ppp2r5d Ccdc146 Map3k7 Tmem43 Tmem108
Mrpl10 Spc25 Kdm8 Rps7 Gprasp1 Pwwp2b Crispld2 Zfp13 Nme7 Nbr1 Morc2a Atp5f1b Plscr1 Phospho1 Fbxl19 Mars2 Dnajb14 Atp6ap1 Spag4 Porcn Mettl15 Dnajc4 Rpl12 Tmem39b Edem3
Sntb2 Dennd1c Haspin Lgmn Cdc6 Idh1 Tmem41b Puf60 Tsku Airim Xrra1 Fam193b Nudt5 Ppp1r12a Ints12 Rnf17 Mbtps1 Hk2 Ift46 Tmem167 Tesk2 Tyrobp Marchf3 Vps35 Drg1
Tmem183a Hivep1 Glrx5 Fmr1nb Ppm1g B430305J03Rik Hscb Orc2 Nprl3 Klf9 E2f2 Erlin1 Spc24 Jak3 Pnpo Cct8 Lrrc56 Pimreg Baz2b Pnpla2 H2-Q4 Micu2 Hnrnph2 Zfp119b Cirsr
Rnf6 Mrps14 Tnfaip1 Dcakd Cep131 Nid2 Ddx3x Dap3 Cfap44 Oprl1 Mbtd1 Srcin1 Ksr2 Fem1a Lamtor1 Cnpy3 Trim25 Dnajc27 Eif3m Zfp593 Fbxw11 Lrrc36 Mtg2 Aspm Rxrb
Plekho2 Rnf121 Zbtb6 Adat1 Top3b Slf1 Psrc1 Pclaf Slc35b3 Kmo Supt7l C2cd2l Usp38 Zmynd8 Usp9x Zfp764l1 Ferry3 Dcst1 Mknk2 Ccng2 Hdac5 Tmc8 Afg2a Mrtfb Ggn
Lyrm1 Gm3604 Haus5 Rnf20 Diaph3 Slc43a1 Acot13 Ciao1 Atp5pf Haus8 Flad1 Sesn3 Usp37 Galnt13 Zfp1008 G6pc3 Top2b Cnep1r1 Zbtb32 Bcl11a Dnai1 Wiz Daxx Tspan33 Zfp276
Pikfyve Cdr2 Lrrc45 Zfp428 Rwdd4a Stn1 Dcaf15 Pop7 Dars1 H2-T22 Rnf103 Tasp1 Art3 Orc6 Sacm1l Pias1 Wdr62 Cep57 Ralgapa2 Mcm4 Gpr158 Ndufb7 Alg13 Golph3l Fundc2
Gcn1 H2-K1 Pxmp2 Sec23a Pds5a Naa10 Ehbp1 Rtcb Prdx5 Kctd2 Rgs9bp Slfn14 Arl16 B2m Dctpp1 Antkmt Gxylt1 Ptpru Prrc2b Rmnd5a Plag1 Ndufa13 Yju2 Bet1l Unkl
Dock11 Slc68a2 Itgb1bp1 Thrap3 Mmaa Slc35b4 Cluh Rnf167 Ankrd54 Csnk1g1 A730061H03Rik Eif5b Oas1b Snap29 Ell3 Scrn3 Pip4p2 Krit1 Mcu Clpp Trip4 Ggps1 Nat10 Slu7 Lamtor4
Usp34 Chmp2a Mettl6 Vcp Morn2 Tmed8 Slc25a42 Selenof Taf4 Timm50 Wdr48 Mrpl44 Kif5c Maea Ppia Samd8 Map2k3 Srm Tbc1d17 Dnal4 Fmnl3 Rbm46 Socs5 Ttll13 H2ac13
Net1 Ska2 Nr1h3 Gpr108 Ak4 Twnk Onecut2 Vps9d1 Nrg4 4933424G06Rik Srebf1 Kbtbd8 Klhl18 Kdm4b Pi4ka Msmo1 Tom1l2 Gid8 Smim1 Ndufa7 Csnk2a1 Mzf1 Ttc41 Cul5 Lrpap1
Hyls1 Taf7 Uhrf2 1700018B08Rik Wdpcp Aph1c Tyro3 Ptgr2 Esrra Slc43a2 Txndc16 Nup58 Dzip3 Stxbp5l Zfp87 Gm28539 Dctn2 Babam1 Abhd8 Lrrc51 Rnf4 Dusp6 Tmem229b Mpnd Timm17a
Esyt2 Ctag2 Cdkn2a Ube2t B4galt1 Msh6 Pafah2 Tent5b Tent2 Rps11 Peak1 Fam114a2 Tmem203 Prrc1 Arhgap4 Peds1 Kmt2e Parl Spred1 Gfus Mex3c Spns2 Plec Fv1 Pde6d
Zfp810 Atp6v1g2 Megf8 Dnmt3a Naa35 Gar1 Spag16 Dxo Pax5 Supt16 Oas1c Pcdh17 8030474K03Rik Upp1 Lysmd4 Scfd1 Vav1 Rtn4ip1 Cdk12 Sec62 Scai Ube4b Tubb2a Rrp9 Klhdc8b
Pmpcb Vps4b Ralbp1 Mphosph10 Hmgn2 Snrpg Rere Ccdc102a Son Slc46a3 Rab6a Tti1 Zmym3 Poldip3 Gtf3c2 Alkbh4 Sugp1 Tpd52l1 Trappc6a Tent5a Rac1 Vwc2 Dmxl1 Eya3 Myo1e
Epm2a Klhl20 Adnp Prr14l Iars1 Ube2h Dcaf1 Myh9 Afg1l Rundc3a Tspyl1 Nek9 Snrpd3 Slc10a7 Nrros H3-3a Dusp12 Zfp101 Nfat5 Fcho1 Chmp1a Tlcd2 Rev3l Thtpa Rap2c
H2-Aa Alkbh5 Bnip1 Ift20 Zfp273 Pkn2 Wls Hook1 Trim32 H2bc4 Fimp1 Ist1 Pcbp4 Frs2 Gucd1 Rps15 Cntnap2 Epn1 Rbm14 Sec63 Mtfr2 Smarca4 St3gal3 Gng5 Rps19bp1
Trim26 Elac2 Cdk5 Snrpf Ift25 Kmt5c Pif1 Pcnt Csrp1 Fbxo24 Lmo2 Map3k11 Rwdd1 Casp7 Cox7a1 Stk38l Hsd17b8 Ndufa2 Mfn2 Nup88 Ccn2 Crip1 Rad51ap1 Mrpl24 Ccdc148
Nrxn2 Endov Ap2m1 Mgat4a Cyct Rps20 Irf2bpl Clasrp Zswim7 Usp47 Ercc8 Pip4k2b Ube2d2a Tex9 Aldh1l1 Ctc1 Phyh Pcyox1l Smyd5 Dph2 Cep89 Yjefn3 Haus1 Agl Stpg1
Ficd H2-Eb1 Ssbp1
